Curated Gene Ontology annotations of one organism
Evidence codes: EXP inferred from experiment

coenzyme F420H2 oxidase activity (molecular function, GO:0052765)
- fprA (Coenzyme F420H(2) oxidase): enables, EXP PMID:15340796

Organism: Methanobrevibacter arboriphilus
